# immunodeficiency 102

Organism: Xenopus laevis
Source: Alliance of Genome Resources disease annotations
Evidence codes: IEA electronic annotation

A T cell and NK cell immunodeficiency that is characterized by the onset of recurrent sinopulmonary, mucosal, and other infections in early childhood, usually accompanied by refractory autoimmune cytopenias and that has material basis in hemizygous mutation in the SASH3 gene on chromosome Xq26.

Associated genes (2):
- sash3.L (SAM and SH3 domain containing 3 L homeolog): implicated via orthology, IEA based on SASH3 (Hsa)
- sash3.S (SAM and SH3 domain containing 3 S homeolog): implicated via orthology, IEA based on SASH3 (Hsa)

Identifier: DOID:0061072
Synonyms: IMD102
Parent terms: is a X-linked recessive disease; is a T cell and NK cell immunodeficiency
